GO term: regulation of transcriptional start site selection at RNA polymerase II promoter
Species: Homo sapiens
Database: Gene Ontology annotations
Description: Any process that modulates the rate, frequency or extent of a process involved in the selection of the specific location within the template strand of an RNA polymerase II promoter for hybridization of the cognate ribonucleotides and formation of first phosphodiester bond within the nascent transcript.
Identifier: GO:0001178
Synonyms: regulation of transcription start site selection at RNA polymerase II promoter
Parent terms: is a regulation of transcription, start site selection; is a regulation of transcription initiation by RNA polymerase II
Regulates: regulates transcriptional start site selection at RNA polymerase II promoter
Aspect: biological process
Evidence codes: IEA electronic annotation; ISS sequence or structural similarity

Genes annotated directly (1):
- PWWP2A (PWWP domain containing 2A): involved in, ISS; IEA
